# L-homocysteine catabolic process

Organism: Aspergillus nidulans FGSC A4
Source: Gene Ontology annotations
Aspect: biological process
Evidence codes: IBA biological aspect of ancestor

The chemical reactions and pathways resulting in the breakdown of L-homocysteine, the amino acid alpha-amino-gamma-mercaptobutanoic acid.

Genes annotated directly (1):
- ANIA_06399 (C1 family peptidase): involved in, IBA

Identifier: GO:0043418
Synonyms: homocysteine breakdown; homocysteine catabolism; homocysteine degradation
Parent terms: is a sulfur amino acid catabolic process; is a amino acid catabolic process; is a homocysteine metabolic process; is a non-proteinogenic amino acid catabolic process
